# NFXL1 (nuclear transcription factor, X-box binding like 1)

Organism: Homo sapiens
Source: ChEA3 tissue library, circulatory
Content: genes co-expressed with the factor in samples of this tissue

Co-expressed genes (300):
NLRC4, KMT2A, FNTA, RP3-415N12.1, MYCBP2, AOC3, DCAF10, GOLGA8J, GRK3, XAF1, UHRF2P1, SOS1, SEPSECS, LATS1, HECTD2, RBM33, NFAT5, ZMYM2, LDHAL6CP, MKLN1, APOL6, SLC16A7, ATAD2B, RP11-777B9.5, UBN2,
TAS2R13, CRYBG3, PTEN, RBMS1, AC007000.10, ATE1, LRRC25, AGO4, LNPEP, TET2, NEB, RBAK, RP1-27C22.1, MTARC1, KMT2C, MRC1, PEG3, C7, SPATA6, AFF4, PTAR1, RHOU, NAALAD2, MED13L, RCOR3,
SOX5, CD302, MAK, ZBTB37, GPR34, ZNF790, SLC5A9, TET1, KCNT2, ARID1B, PHC3, KIAA0825, ACSL1, AEBP2, RP11-680L20.1, UTY, AGO3, FOXJ3, CC2D2B, TSHR, OFD1P6Y, P2RY12, PDE8B, NSD3, XRN1,
MED13, YES1P1, PARP6, REV3L, DGKH, JAK2, ZNF507, MTND4LP3, LRRC9, CHD9, RP11-504P24.3, TAOK1, MTND4LP9, TPH2, ZNF621, MON2, ZNF885P, WAC, FAM135A, IFIT1B, RP11-632K20.7, GOLGA8N, ZNF780B, ZNF280D, ZNF292,
CSF1R, B4GALNT2, RNGTTP1, MPEG1, LPP, KANSL1L, KLF8, OTUD4, CCDC171, RP11-813P10.1, TIMP4, RNF217, INO80D, ABCD2, C21orf91, ATXN7, ACACB, CPLANE1, PHIP, ZNF37A, ERVW-1, MTCO2P11, GATAD1, USP45, PTPRT,
HSPA7, LILRA1, GAPDHP54, CD36, SYN3, STK33, AOC4P, ALG9, BAZ2B, TMEM170B, F13A1, TIGD1, ZBTB20, ZBTB44, TTBK2, POU2F1, CAPS2, CYP4F12, PIK3AP1, KCNK3, POU5F2, RP11-147L13.7, MTND2P15, CTD-2311M21.2, ZEB2,
NF1, EIF4E3, SMG1, ZNF445, ITIH5, RP11-288K12.1, TASOR, EIF2AK2, NEURL1B, AL354822.1, GATM, USP34, AP000705.8, ABCA10, ATF7IP, SMAD2, DICER1, MYO9A, RAB11FIP1P1, CPEB3, WDFY3, UTS2B, ZNF529, FMR1, SIGLEC1,
ZNF654, SGK2, BMS1P1, LOC100421166, ATXN2, UNC5C, CLOCK, RGPD6, QSER1, DDI2, PURB, RP11-568G11.4, GRIA1, ASB4, DNM3, ZDHHC17, SUPT20H, DCLK1, MSL2, C6, NIPBL, NTRK2, SHPRH, RP11-203I2.2, SELENOP,
RP5-1021I20.4, NUFIP2, RANBP17, MBD5, SMAD4, WHAMMP2, RFX3, SHOC1, QKI, SECISBP2, STON1, NPHP3, EFCAB13, SCAF11, ESR1, NUDT16L2P, DMTF1, NXNL2, ZMYM6, MLLT10, ZFP3, NHLRC2, LASP1NB, FCF1P5, LHFPL5,
BLTP1, ANKRD20A8P, AKAP11, RP11-9J18.1, RP11-646I6.3, ANGPTL3, SERPINA10, PCCA, TOGARAM1, VPS13B, AFF3, KDM3A, NBEAL1, BMS1P17, PDE6C, AC007875.2, ENPEP, GCFC2, USF3, VPS13C, CTDSPL2, AC023271.1, IGFL4, FMO2, PHF20L1,
PLIN1, DDX17, HAPSTR1, RET, HELZ, PURA, SLC25A36, CHL1, TLR8, DNAJB14, NEMP2, RIF1, PIAS1, FGF10, KCTD9P1, BRAF, AL590762.10, CDO1, ZNF264, POGZ, RP11-95J11.1, SULT1C5P, NFIA, RP11-712L6.8, ACSM2A,
RP11-22B10.3, FBXL4, ZBTB25, RAD51B, AVL9, AGFG1, ZFYVE16, N4BP2L2, CYB5R4, MARCHF1, ARFGEF1, PDS5B, CCDC148, NKTR, FGF13, MCPH1, TAS2R62P, TBL1XR1, ZNF782, MTCYBP32, EYS, ZNF233, FAM181B, AC074367.1, TBCAP2
